contact inhibition
Xenopus tropicalis, Gene Ontology annotations

The series of events in which information about the density of cells in a population is received by direct cell-cell contact and is converted into a molecular signal, resulting in the cessation of cell growth or proliferation.

Identifier: GO:0060242
Parent terms: is a detection of cell density
Aspect: biological process
Evidence codes: IC inferred by curator

Genes annotated directly (1):
- mapk8 (mitogen-activated protein kinase 8): acts upstream of or within positive effect, IC PMID:28427856
